Organism: Homo sapiens
Source: Human Reference Atlas ASCT+B tables
Organ: allen brain
References: Siletti, Kimberly et al. 2022. "Transcriptomic diversity of cell types across the adult human brain." bioRxiv. https://doi.org/10.1101/2022.10.12.511898; https://doi.org/10.1101/2022.10.12.511898

Gene markers (4):
ZIC1, SNHG14, POU6F2, NRXN3

Cell type: Splat_390, allen brain
Located in: brain
